Organism: Homo sapiens
Source: KEA3, STRING library
Content: functional partners from STRING

Associated proteins (2789):
A1BG-AS1, A2M, AANAT, ABAT, ABCC8, ABCG4, ABI1, ABI2, ABI3, ABL1, ABLIM2, ABTB1, ACHE, ACKR1, ACTB, ACTG1, ACTL6A, ACTL6B, ACTN2, ACTR2, ADAM10, ADAM11, ADAM17, ADAM22, ADAMTS1,
ADAMTS13, ADCY1, ADCY2, ADCY3, ADCY5, ADCY6, ADCY8, ADCYAP1, ADCYAP1R1, ADGB, ADGRA2, ADGRL2, ADK, ADNP, ADORA1, ADORA2A, ADORA2B, ADORA3, ADRA1A, ADRA1B, ADRA1D, ADRA2A, ADRA2B, ADRA2C, ADRB1,
ADRB2, ADRB3, AFAP1, AGAP1, AGAP2, AGFG1, AGPS, AGRN, AGRP, AGTPBP1, AGTR1, AGTR2, AHI1, AIF1, AIF1L, AK2, AKAP6, AKR1B10, AKT1, AKT2, AKT3, ALB, ALDH7A1, ALDOC, ALG1,
ALG11, ALG1L1P, ALG1L2, ALG2, ALK, ALS2, ALX1, AMER2, AMH, AMPH, AMY2A, AMY2B, ANGPT1, ANGPT2, ANGPT4, ANK1, ANK2, ANK3, ANKHD1, ANKMY2, ANKRD17, ANKRD24, ANKRD34C, ANKRD35, ANKRD6,
ANKRD65, ANKS1B, ANO3, ANXA5, AP3B2, AP5B1, APAF1, APBA1, APC, APC2, APH1A, APLNR, APLP1, APLP2, APOA1, APOD, APOE, APP, APPL1, AQP1, AQP4, AR, ARAF, ARC, AREG,
ARF1, ARF3, ARF4, ARF5, ARF6, ARHGAP19, ARHGAP20, ARHGAP32, ARHGAP33, ARHGDIA, ARHGEF15, ARHGEF25, ARHGEF37, ARHGEF4, ARHGEF9, ARL1, ARL10, ARL11, ARL13B, ARL14, ARL15, ARL16, ARL17A, ARL17B, ARL3,
ARL4A, ARL4C, ARL4D, ARL5A, ARL5B, ARL5C, ARL6, ARL8A, ARL8B, ARL9, ARNT2, ARPC2, ARPP21, ARRB1, ARRB2, ARTN, ARX, ASAP1, ASB3, ASCL1, ASIC1, ASIC2, ASIC3, ASMT, ASPN,
ASPNAT, ASTN1, ATAD2B, ATCAY, ATF3, ATN1, ATOH1, ATOH7, ATP13A4, ATP1A1, ATP1A2, ATP1A3, ATP1A4, ATP1B2, ATP2B1, ATP2B2, ATP2B3, ATP2B4, ATP5F1A, ATP6V1G2, ATP7A, ATP8A2, ATP9A, ATR, ATRNL1,
ATXN2, ATXN2L, AVIL, AVP, AXIN1, AXIN2, AXL, AZGP1, AZI2, B3GALT2, B3GAT1, B4GALNT1, BAALC, BACE1, BACH2, BAD, BAIAP2, BARHL1, BARHL2, BAZ1A, BAZ1B, BAZ2A, BAZ2B, BBOX1, BBS4,
BCAN, BCAS1, BCHE, BCL11B, BCL2A1, BCL2L1, BCL2L11, BCS1L, BDNF, BEX3, BGN, BHLHE22, BHLHE41, BICD1, BICD2, BIN1, BIRC6, BLVRB, BMAL1, BMI1, BMP1, BMP10, BMP15, BMP2, BMP3,
BMP4, BMP5, BMP6, BMP7, BMP8A, BMP8B, BPTF, BRAF, BRCA1, BRCA2, BRD2, BRD3, BRD4, BRDT, BRINP1, BRINP2, BRINP3, BRSK1, BRSK2, BSDC1, BSN, BTBD16, BTRC, BUB1B-PAK6, C1QBP,
C1QL2, C9orf153, CA10, CA14, CA4, CABP1, CACNA1A, CACNA1B, CACNA1C, CACNA1D, CACNA1E, CACNA1G, CACNA1H, CACNA1I, CACNA2D1, CACNB1, CACNB4, CACNG2, CACNG3, CACNG7, CADM1, CADM2, CADM3, CADPS, CADPS2,
CALB1, CALB2, CALCA, CALM1, CALM2, CALM3, CALN1, CALY, CAMK1, CAMK1D, CAMK1G, CAMK2A, CAMK2B, CAMK2D, CAMK2G, CAMK4, CAMKK2, CAMKV, CANX, CAP1, CAP2, CAPN1, CAPN10, CAPN11, CAPN12,
CAPN13, CAPN14, CAPN15, CAPN2, CAPN3, CAPN5, CAPN6, CAPN7, CAPN8, CAPN9, CAPS2, CAPSL, CARD8, CARF, CARNS1, CARTPT, CASK, CASKIN1, CASKIN2, CASP3, CASP8, CASP9, CAST, CASTOR3P, CAT,
CAV1, CAV2, CBL, CBLB, CBLC, CBLN1, CBLN2, CBLN3, CBLN4, CCDC141, CCDC184, CCDC3, CCDC85A, CCDC88A, CCIN, CCK, CCKAR, CCKBR, CCL2, CCL21, CCNA2, CCND1, CCND2, CD2, CD34,
CD4, CD44, CD58, CD59, CD74, CDC34, CDC42, CDC42SE2, CDC7, CDH1, CDH10, CDH12, CDH13, CDH17, CDH19, CDH2, CDH20, CDH22, CDH4, CDH9, CDK1, CDK14, CDK2, CDK5, CDK5R1,
CDK5R2, CDKL2, CDKN1A, CDKN2A, CDKN2B, CDKN3, CDNF, CDR1, CEBPD, CECR2, CELF3, CELF4, CELSR2, CELSR3, CEND1, CERS1, CERS3, CETN2, CFL1, CFL2, CHADL, CHAT, CHD1, CHD5, CHGA,
CHGB, CHKA, CHKB, CHL1, CHMP3, CHN1, CHRD, CHRM1, CHRM2, CHRNA2, CHRNA3, CHRNA4, CHRNA5, CHRNA6, CHRNA7, CHRNB2, CHRNB3, CHRNB4, CHRND, CHST1, CIITA, CISH, CKMT1A, CKMT1B, CLCA2,
CLDN5, CLEC2L, CLIC4, CLIC5, CLIP3, CLIP4, CLSTN2, CLSTN3, CLU, CLVS2, CMTM5, CNKSR2, CNOT2, CNR1, CNR2, CNRIP1, CNTF, CNTFR, CNTN1, CNTN2, CNTN3, CNTN4, CNTN5, CNTN6, CNTNAP1,
CNTNAP2, CNTNAP4, CNTNAP5, COL11A1, COL22A1, COLGALT2, COMT, COQ10A, COQ10B, CORIN, CORO2B, CORT, CPE, CPEB1, CPLANE2, CPLX1, CPLX2, CPLX3, CPNE4, CPNE5, CPNE6, CPNE8, CPNE9, CRB1, CRB2,
CREB1, CREBBP, CREM, CRH, CRHBP, CRHR1, CRHR2, CRK, CRKL, CRMP1, CRTAC1, CRTC1, CRTC2, CRY2, CRYAB, CSDC2, CSF1, CSF1R, CSNK2B, CSPG4, CSPG5, CSRNP3, CST8, CTBP1, CTF1,
CTNNA1, CTNNA2, CTNNA3, CTNNB1, CTNND1, CTNND2, CTSD, CTSE, CTSL, CTTN, CTTNBP2, CTXN2, CTXN3, CUL3, CUX1, CUX2, CX3CL1, CX3CR1, CXCL12, CXCL8, CXCR4, CYCS, CYFIP1, CYLD, CYP19A1,
CYP26B1, CYP2A6, CYP2B6, CYP46A1, CYP4X1, CYTIP, DAAM1, DAAM2, DAB1, DAB2, DAO, DBH, DBN1, DBX1, DBX2, DCC, DCLK1, DCLK2, DCN, DCTN1, DCTN4, DCX, DDC, DDN, DDR2,
DDT, DECR1, DELE1, DEPDC1B, DERL1, DERL2, DERL3, DGKI, DICER1, DIPK1C, DIRAS1, DIRAS2, DIRAS3, DISC1, DIXDC1, DKK1, DKK3, DLG1, DLG2, DLG3, DLG4, DLG5, DLGAP1, DLGAP2, DLGAP3,
DLK1, DLK2, DLX1, DLX2, DLX5, DMC1, DMD, DMRT1, DMRT3, DMRTC1B, DNAJC10, DNAJC27, DNAJC6, DNER, DNM1, DNM3, DNMT1, DNTT, DOCK1, DOCK3, DOCK4, DOCK7, DOK1, DOK2, DOK3,
DOK4, DOK5, DOK6, DOK7, DPP10, DPP6, DPY19L3, DPYSL2, DPYSL3, DPYSL5, DRC11, DRD1, DRD2, DRD3, DRD4, DRD5, DRGX, DRP2, DSCAM, DSCAML1, DSG3, DSTN, DTNA, DUSP1, DUSP10,
DUSP12, DUSP15, DUSP16, DUSP26, DUSP28, DUSP3, DUSP4, DUSP5, DUSP6, DUSP7, DUSP8, DVL1, DVL2, DVL3, DYNC1I1, DYNC1I2, DYNLL1, DYNLT1, DYRK1A, DYRK2, E2F1, EARS2, ECM2, EDA, EDIL3,
EDN1, EDNRA, EDNRB, EEA1, EEF2, EEF2K, EFEMP1, EFHD1, EFNA1, EFNA2, EFNA3, EFNA4, EFNA5, EFNB1, EFNB2, EFNB3, EFR3A, EFS, EGF, EGFLAM, EGFR, EGLN2, EGR1, EGR2, EGR3,
EGR4, EHD3, EHD4, EIF2AK3, EIF4B, EIF4E, EIF4E1B, EIF4EBP1, EIF4EBP2, EIF4G1, EIF4G2, ELAVL2, ELAVL3, ELAVL4, ELFN2, ELMOD1, ELOVL7, EML4, EMX1, EMX2, EN2, ENAH, ENO1, ENO2, ENPP2,
EP300, EPB41L1, EPCAM, EPHA1, EPHA10, EPHA3, EPHA4, EPHA5, EPHA6, EPHA7, EPHA8, EPHB1, EPHB2, EPHB3, EPHB4, EPHB6, EPO, EPOR, EPRS1, EPS15, EPS8, ERAS, ERBB2, ERBB3, ERBB4,
ERBIN, EREG, ERICH3, ERLEC1, ERMN, ERN1, ESR1, ESR2, ETNK1, ETNK2, ETS2, ETV1, ETV6, EXO1, EYA1, EYA2, EYA4, EYS, EZH2, F11R, FAAH, FABP7, FAIM, FAIM2, FAM107A,
FAM131B, FAM13C, FAM163B, FAM174C, FAM181A, FAM181B, FAM43B, FANK1, FAT2, FAT3, FBLL1, FBLN7, FBN1, FBN2, FBN3, FBXL16, FBXW11, FBXW7, FCHO1, FCHO2, FDFT1, FDXACB1, FEM1C, FEZ1, FEZF2,
FGF1, FGF10, FGF11, FGF12, FGF13, FGF14, FGF16, FGF17, FGF18, FGF19, FGF2, FGF20, FGF21, FGF22, FGF23, FGF3, FGF4, FGF5, FGF6, FGF7, FGF8, FGF9, FGFR1, FGFR2, FGFR3,
FGFR4, FGFRL1, FGL1, FHL5, FIBIN, FKBP10, FKBP11, FKBP14, FKBP15, FKBP1A, FKBP1B, FKBP1C, FKBP2, FKBP3, FKBP4, FKBP5, FKBP6, FKBP7, FKBP8, FKBP9, FLRT1, FLRT3, FLT1, FLT3, FLT3LG,
FLT4, FMN1, FMN2, FMNL1, FMOD, FMR1, FN1, FNDC4, FNDC5, FNTA, FOLH1, FOS, FOSB, FOXC1, FOXD3, FOXG1, FOXO1, FOXO3, FOXP2, FOXR1, FRAT1, FRAT2, FRMPD2, FRMPD4, FRRS1L,
FRS2, FRS3, FRZB, FSHB, FSTL5, FTO, FURIN, FXYD1, FXYD6, FYN, FZD1, FZD10, FZD2, FZD3, FZD4, FZD5, FZD6, FZD7, FZD8, FZD9, GAB1, GAB4, GABBR1, GABBR2, GABRA1,
GABRA2, GABRA3, GABRA4, GABRA5, GABRA6, GABRB1, GABRB2, GABRB3, GABRD, GABRG1, GABRG2, GABRG3, GABRR3, GAD1, GAD2, GAK, GAL, GALNT12, GALNT17, GALR1, GALR2, GALR3, GAP43, GAPDH, GAPDHS,
GAS2L3, GAS7, GATA3, GBX2, GCG, GDF1, GDF10, GDF11, GDF15, GDF2, GDF3, GDF5, GDF6, GDF7, GDF9, GDNF, GEM, GET3, GFAP, GFRA1, GFRA2, GFRA3, GFRA4, GGT1, GGT2P,
GGTLC3, GHRL, GHSR, GIPC1, GIPC2, GJA1, GJB6, GLI1, GLI3, GLP1R, GLRA1, GLRA2, GLRA3, GLRA4, GLRB, GLUL, GNA11, GNA15, GNAI1, GNAO1, GNAQ, GNRH1, GOLGA7B, GOLT1A, GOPC,
GP9, GPER1, GPHN, GPI, GPIHBP1, GPM6A, GPM6B, GPN2, GPR158, GPR162, GPR37, GPR37L1, GPR39, GPR6, GPR62, GPR88, GPRC5B, GRAP, GRAP2, GRAPL, GRB2, GREM1, GRIA1, GRIA2, GRIA3,
GRIA4, GRID1, GRID2, GRID2IP, GRIK1, GRIK2, GRIK3, GRIK4, GRIK5, GRIN1, GRIN2A, GRIN2B, GRIN2C, GRIN2D, GRIN3A, GRIN3B, GRIP1, GRIP2, GRK2, GRK3, GRM1, GRM2, GRM3, GRM4, GRM5,
GRM6, GRM7, GRM8, GRP, GRPR, GSK3A, GSK3B, GSR, GSX1, GSX2, GUCY1A2, GUCY1B1, GUCY2F, GUK1, GYS1, GYS2, GZMM, H2BC1, H3-3A, H3-3B, H3-5, H3-7, H3C1, H3C10, H3C11,
H3C12, H3C2, H3C3, H3C4, H3C6, H3C7, H3C8, H4C1, H4C11, H4C12, H4C13, H4C14, H4C15, H4C16, H4C2, H4C3, H4C4, H4C5, H4C6, H4C8, H4C9, HACE1, HAP1, HAPLN2, HAPLN4,
HBEGF, HCRT, HDAC1, HDAC2, HDAC4, HDAC5, HECW1, HECW2, HELZ2, HEPN1, HES5, HEY1, HGF, HGFAC, HGS, HHAT, HHATL, HIC1, HIF1A, HIPK2, HIPK4, HLF, HMCN2, HMGCLL1, HMGCR,
HMOX1, HNRNPH1, HNRNPH2, HOMER1, HOMER2, HOXB3, HOXB5, HOXB6, HPCA, HPCAL1, HPCAL4, HPGDS, HPRT1, HRAS, HRH3, HSP90AA1, HSP90AB1, HSP90B1, HSPA12A, HSPA12B, HSPA1A, HSPA4, HSPA5, HSPB1, HSPB2,
HSPB3, HSPB8, HSPBP1, HSPG2, HTR1A, HTR1B, HTR1D, HTR1E, HTR2A, HTR2B, HTR2C, HTR3A, HTR3B, HTR4, HTR5A, HTR6, HTR7, HTT, HUNK, HUWE1, ICAM5, ID4, IFNGR1, IGBP1, IGDCC3,
IGF1, IGF1R, IGF2, IGF2BP1, IGFBP1, IGFBP5, IGFBP7, IGHV3-11, IGHV3-15, IGHV3-43D, IGHV4-38-2, IGLL5, IGLON5, IGSF11, IGSF21, IGSF9, IGSF9B, IKBKG, IL10, IL16, IL1B, IL1R1, IL1RAPL1, IL1RAPL2, IL2,
IL2RG, IL3, IL6, IL6ST, ILK, ILKAP, INF2, INHA, INHBA, INHBB, INHBC, INHBE, INPP5B, INPP5D, INPP5E, INPP5J, INPP5K, INPPL1, INS, INS-IGF2, IP6K3, IPCEF1, IPMK, IQSEC1, IQSEC2,
IQSEC3, IRS1, IRS2, IRS4, ISL1, ISL2, ISLR, ISLR2, ITGAM, ITGB8, ITIH4, ITIH5, ITPKB, ITPKC, ITPR1, ITPR3, ITSN1, ITSN2, JAG1, JAG2, JAK2, JAKMIP3, JPH3, JPH4, JUN,
JUND, JUP, KALRN, KAT2A, KAT2B, KCNA1, KCNA2, KCNA3, KCNA4, KCNAB1, KCNAB2, KCNAB3, KCNB1, KCNC1, KCNC2, KCND2, KCND3, KCNF1, KCNH1, KCNH2, KCNH3, KCNH4, KCNH8, KCNIP1, KCNIP2,
KCNIP3, KCNIP4, KCNJ10, KCNJ12, KCNJ3, KCNJ4, KCNJ6, KCNJ9, KCNK4, KCNK9, KCNMA1, KCNQ2, KCNQ3, KCNQ4, KCNS2, KCNT1, KCNV1, KCTD16, KCTD4, KCTD8, KDM6A, KDM6B, KDR, KEAP1, KIAA1549,
KIAA1549L, KIAA1614, KIDINS220, KIF12, KIF15, KIF16B, KIF17, KIF18A, KIF18B, KIF19, KIF1A, KIF1B, KIF20A, KIF20B, KIF21A, KIF21B, KIF24, KIF25, KIF26A, KIF26B, KIF27, KIF2A, KIF2B, KIF2C, KIF3A,
KIF3B, KIF3C, KIF5A, KIF5B, KIF5C, KIF6, KIF9, KIFC1, KIFC2, KIFC3, KIRREL1, KIRREL2, KIRREL3, KISS1R, KIT, KITLG, KLC1, KLF3, KLF4, KLF5, KLF7, KLF9, KLHDC9, KLHL1, KNDC1,
KNG1, KRAS, KRT222, KRT31, KSR1, KSR2, L1CAM, LAMP1, LAMP5, LBX1, LCNL1, LDB2, LDLR, LEFTY1, LEFTY2, LENG8, LEP, LEPR, LFNG, LGALS1, LGALS3, LGI1, LGI3, LGI4, LGR5,
LHFPL3, LHFPL4, LHX1, LHX2, LHX6, LIF, LIFR, LILRA1, LILRA2, LILRA4, LILRA6, LILRB1, LILRB2, LILRB3, LILRB5, LIMCH1, LIMK1, LINGO1, LINGO2, LINGO3, LINGO4, LMBRD2, LMO3, LMOD1, LMTK1,
LMTK3, LMX1B, LNX1, LNX2, LOC102724560, LONRF2, LOX, LPAR1, LRCH2, LRFN2, LRFN3, LRFN5, LRG1, LRGUK, LRIG1, LRIG2, LRIG3, LRIT1, LRIT2, LRIT3, LRP1, LRP1B, LRP2, LRP4, LRP8,
LRPAP1, LRR1, LRRC1, LRRC10B, LRRC32, LRRC3B, LRRC4, LRRC49, LRRC4B, LRRC4C, LRRC53, LRRC55, LRRC56, LRRC7, LRRK2, LRRN1, LRRN2, LRRN3, LRRTM1, LRRTM2, LRRTM3, LRRTM4, LRTM2, LSAMP, LSM5,
LTF, LY6H, LYNX1, LYRM7, MADD, MAF, MAG, MAGED1, MAGEE2, MAGEH1, MAGI2, MAGI3, MAOA, MAOB, MAP1A, MAP1B, MAP2, MAP2K1, MAP2K2, MAP2K4, MAP2K5, MAP2K7, MAP3K12, MAP3K13, MAP3K15,
MAP3K21, MAP3K5, MAP3K6, MAP6, MAPK1, MAPK10, MAPK11, MAPK12, MAPK13, MAPK14, MAPK15, MAPK3, MAPK4, MAPK6, MAPK7, MAPK8, MAPK8IP1, MAPK8IP2, MAPK8IP3, MAPK9, MAPKAPK5, MAPRE3, MAPT, MARCHF7, MARCKS,
MARK3, MAST1, MATK, MATN2, MATN4, MBP, MC1R, MC2R, MC3R, MC4R, MC5R, MCF2, MCF2L, MCHR1, MDK, MDM2, MECP2, MEF2A, MEF2C, MEF2D, MEGF10, MEGF11, MEIS2, MELK, MET,
MGAM, MGLL, MIB1, MIB2, MLC1, MLH1, MLH3, MMD2, MMP2, MMP3, MMP7, MMP9, MOBP, MOG, MPDZ, MPP2, MPPED1, MPRIP, MRAP, MRAS, MRGPRD, MRPL16, MSH2, MSH3, MSH6,
MST1R, MSTN, MT-CO1, MT2A, MT3, MTNR1A, MTNR1B, MTOR, MTSS2, MTURN, MUSK, MUTYH, MXRA5, MYBPC1, MYC, MYCN, MYH11, MYL3, MYLK2, MYO6, MYRIP, MYSM1, MYT1L, NAA35, NACAD,
NACC2, NALCN, NAP1L2, NAP1L3, NAP1L5, NAPSA, NARS1, NAV1, NBEA, NCALD, NCAM1, NCAM2, NCAN, NCK1, NCK2, NCKAP1, NCS1, NCSTN, NDEL1, NDN, NDOR1, NDRG2, NDRG4, NDUFAF2, NECAB2,
NEDD4, NEDD4L, NEFH, NEFL, NEFM, NEGR1, NELL1, NELL2, NEO1, NES, NETO1, NEURL1, NEUROD1, NEUROD6, NEUROG1, NEUROG2, NF1, NFASC, NFIB, NFIC, NFKB1, NGB, NGEF, NGF, NGFR,
NHERF1, NHERF2, NHERF4, NIM1K, NIPBL, NKAIN1, NKAIN2, NKX2-1, NKX6-2, NLGN1, NLGN2, NLGN3, NLGN4X, NME8, NMNAT2, NMUR2, NODAL, NOG, NOL4, NOS1, NOS3, NOTCH1, NOTCH2, NOTCH2NLA, NOTCH3,
NOVA1, NPAS2, NPAS3, NPAS4, NPBWR1, NPBWR2, NPFFR1, NPFFR2, NPHP1, NPM1, NPS, NPSR1, NPTX1, NPTX2, NPY, NPY1R, NPY2R, NPY4R, NPY5R, NR0B2, NR2E1, NR2F1, NR2F2, NR3C1, NR3C2,
NR4A1, NR4A2, NR4A3, NR5A1, NRAS, NRCAM, NRG1, NRG2, NRG3, NRGN, NRN1, NRP1, NRP2, NRTN, NRXN1, NRXN2, NRXN3, NSF, NT5E, NTF3, NTF4, NTM, NTN1, NTNG1, NTNG2,
NTRK1, NTRK3, NTS, NTSR1, NTSR2, NUDT3, NUMB, NUMBL, NWD2, NXPH1, NXPH3, NYAP1, NYX, OCM, OCM2, OCRL, ODC1, OGN, OGT, OLFM1, OLFM3, OLIG1, OLIG2, OMG, OMP,
OPALIN, OPCML, OPN4, OPRD1, OPRK1, OPRL1, OPRM1, OPTN, OR3A1, OS9, OTOF, OTUD7A, OTX2, OXT, OXTR, P2RX2, P2RX3, P2RX4, P2RY12, PABPC1L2B, PACSIN1, PAF1, PAFAH1B1, PAG1, PAK1,
PAK2, PAK3, PAK4, PAK5, PALS2, PAPLN, PAQR6, PARD3, PARD3B, PARD6A, PARD6B, PARD6G, PARK7, PASK, PATJ, PAX2, PAX3, PAX6, PAX7, PAX8, PBX1, PBX3, PCDH10, PCDH11X, PCDH17,
PCDH19, PCDH8, PCDH9, PCDHB4, PCDHGC3, PCDHGC4, PCDHGC5, PCLO, PCP4, PCP4L1, PCSK1, PCSK2, PDE10A, PDE1A, PDE1C, PDE4A, PDGFA, PDGFB, PDGFC, PDGFD, PDGFRA, PDGFRB, PDGFRL, PDIA2, PDIK1L,
PDK2, PDK4, PDLIM3, PDLIM5, PDP1, PDP2, PDPK1, PDYN, PDZD11, PDZD2, PDZD4, PDZD7, PDZK1, PDZRN3, PDZRN4, PECAM1, PEG3, PELI3, PENK, PEX12, PEX5L, PFN2, PGC, PGF, PGGT1B,
PGM1, PGM2, PGM5, PGR, PHLPP1, PHLPP2, PHOX2B, PHYHIP, PHYHIPL, PI3, PI4K2A, PIBF1, PICK1, PIDD1, PIEZO2, PIGA, PIK3C2A, PIK3C2B, PIK3C2G, PIK3C3, PIK3CA, PIK3CB, PIK3CD, PIK3CG, PIK3R1,
PIM1, PIM2, PIM3, PIRT, PITX3, PKHD1L1, PKLR, PKM, PKP1, PLA2G2A, PLA2G6, PLAG1, PLAGL2, PLAT, PLCB1, PLCB2, PLCB3, PLCB4, PLCD1, PLCD3, PLCD4, PLCE1, PLCG1, PLCG2, PLCH1,
PLCH2, PLCL1, PLCL2, PLCZ1, PLD1, PLD2, PLEK, PLEKHB1, PLG, PLLP, PLP1, PLXNA1, PLXNA2, PLXNA3, PLXNA4, PLXNB1, PLXNB2, PLXNB3, PLXNC1, PLXND1, PMP2, PMS1, PMS2, PNCK, PNMA2,
PNMA8B, POLD1, POM121, POMC, POTEE, POTEF, POTEI, POTEJ, POU3F2, POU3F3, POU3F4, POU4F1, POU4F2, POU4F3, PP2D1, PPARG, PPARGC1A, PPEF1, PPEF2, PPFIA1, PPFIA2, PPFIA3, PPFIA4, PPM1A, PPM1B,
PPM1D, PPM1E, PPM1F, PPM1G, PPM1K, PPM1L, PPM1N, PPP1CA, PPP1CB, PPP1CC, PPP1R12B, PPP1R16B, PPP1R1B, PPP1R9B, PPP2CA, PPP2CB, PPP2R2B, PPP2R2C, PPP2R3A, PPP2R3B, PPP2R3C, PPP2R5A, PPP2R5B, PPP2R5C, PPP2R5D,
PPP2R5E, PPP3CA, PPP3CB, PPP3CC, PPP3R1, PPP4C, PPP4R3B, PPP5C, PPP5D1P, PPP6C, PPT1, PPTC7, PRDM10, PRELP, PREX1, PREX2, PRICKLE1, PRICKLE2, PRICKLE3, PRIMA1, PRKAA1, PRKAA2, PRKAB2, PRKACB, PRKAR1A,
PRKCE, PRKCG, PRKDC, PRKG1, PRKN, PRL, PRNP, PROX1, PRR18, PRR35, PRRT2, PSD, PSD2, PSD3, PSEN1, PSEN2, PSENEN, PSMA4, PSMB10, PSMB7, PSMC2, PSMC6, PSPN, PTCH1, PTEN,
PTGDS, PTGER3, PTGS2, PTH1R, PTK2, PTK2B, PTN, PTPA, PTPN1, PTPN11, PTPN12, PTPN13, PTPN14, PTPN18, PTPN2, PTPN20, PTPN21, PTPN22, PTPN23, PTPN3, PTPN4, PTPN5, PTPN6, PTPN7, PTPN9,
PTPRA, PTPRB, PTPRC, PTPRD, PTPRE, PTPRF, PTPRG, PTPRH, PTPRJ, PTPRK, PTPRM, PTPRN, PTPRN2, PTPRO, PTPRQ, PTPRR, PTPRS, PTPRT, PTPRU, PTPRZ1, PTS, PUM1, PURA, PURB, PVALB,
PXN, PYY, QKI, RAB11A, RAB11B, RAB12, RAB14, RAB24, RAB25, RAB27A, RAB27B, RAB2A, RAB2B, RAB39A, RAB39B, RAB3A, RAB3C, RAB40B, RAB40C, RAB42, RAB4A, RAB4B, RAB5A, RAB6A, RAB6B,
RAB7A, RAB7B, RAB8A, RAB9B, RABGEF1, RABL2A, RABL2B, RAC1, RAC2, RAC3, RACK1, RAD51, RAD51B, RAD51C, RAD51D, RAF1, RAG2, RAI2, RALA, RALB, RALGPS1, RALYL, RANBP3L, RANBP9, RAP1A,
RAP1B, RAP2A, RAP2B, RAP2C, RAPGEF1, RAPGEF3, RAPGEF4, RAPGEF5, RAPSN, RARB, RASA1, RASD1, RASD2, RASGRF1, RASGRF2, RASGRP4, RASL10A, RASL10B, RASL11A, RASL11B, RASL12, RBFOX1, RBFOX3, RBM15, RBM15B,
RBPJ, RCAN2, RCC1, RCVRN, REEP1, RELN, REM1, REM2, REN, RERG, RERGL, RESP18, REST, RET, RFPL1, RFX4, RGMA, RGMB, RGS1, RGS10, RGS11, RGS12, RGS13, RGS14, RGS16,
RGS17, RGS18, RGS19, RGS2, RGS20, RGS21, RGS3, RGS4, RGS5, RGS6, RGS7, RGS7BP, RGS8, RGS9, RHBDL3, RHEB, RHEBL1, RHO, RHOA, RHOB, RHOBTB1, RHOBTB2, RHOBTB3, RHOC, RHOD,
RHOF, RHOG, RHOH, RHOJ, RHOQ, RHOT1, RHOT2, RHOU, RHOV, RICTOR, RIMBP2, RIMS1, RIMS4, RIT1, RIT2, RLBP1, RND1, RND2, RND3, RNF112, RNF130, RNF20, RNF31, RNF38, RNF40,
RNF44, ROBO1, ROBO2, ROBO3, ROBO4, ROCK1, ROCK2, ROR1, ROR2, RORA, ROS1, RPH3A, RPL10, RPL10L, RPS6, RPS6KA1, RPS6KA2, RPS6KA3, RPS6KB1, RPTOR, RRAD, RRAS, RRAS2, RSPO2, RSU1,
RTN1, RTN4, RTN4R, RTN4RL1, RTN4RL2, RUNX1T1, RUNX3, RXFP1, RYK, RYR2, S100B, SACM1L, SAG, SAMD5, SAMSN1, SASH1, SASH3, SATB2, SCAMP1, SCD5, SCG2, SCG3, SCGN, SCML2, SCN10A,
SCN11A, SCN1A, SCN1B, SCN2A, SCN2B, SCN3A, SCN3B, SCN4B, SCN5A, SCN7A, SCN8A, SCN9A, SCRG1, SCRIB, SCRT1, SDC3, SDK1, SDK2, SEMA3A, SEMA3B, SEMA3C, SEMA3D, SEMA3E, SEMA3F, SEMA3G,
SEMA4A, SEMA4B, SEMA4C, SEMA4D, SEMA4F, SEMA4G, SEMA5A, SEMA5B, SEMA6A, SEMA6B, SEMA6C, SEMA6D, SEMA7A, SEPTIN3, SEPTIN4, SERPINB13, SERPINI1, SERTM1, SEZ6, SEZ6L, SF3B2, SFN, SFRP1, SFRP2, SFRP4,
SFRP5, SGIP1, SGK1, SGK2, SGK3, SH2B1, SH2B2, SH2B3, SH2D1A, SH2D1B, SH3GL2, SH3GL3, SH3PXD2A, SH3PXD2B, SHANK1, SHANK2, SHC1, SHC2, SHC3, SHC4, SHH, SHISA6, SHISA7, SHOX2, SHROOM2,
SIGMAR1, SIL1, SIM1, SIN3A, SIRT1, SIRT2, SIRT5, SIRT7, SIX1, SKAP2, SKOR1, SKP1, SLAIN1, SLC11A1, SLC11A2, SLC12A2, SLC12A5, SLC12A7, SLC16A12, SLC16A7, SLC17A6, SLC17A7, SLC17A8, SLC18A2, SLC18A3,
SLC1A1, SLC1A2, SLC1A3, SLC22A17, SLC22A6, SLC24A2, SLC25A21, SLC25A29, SLC26A3, SLC2A1, SLC2A14, SLC2A3, SLC2A4, SLC30A1, SLC30A3, SLC30A5, SLC32A1, SLC35F1, SLC39A12, SLC45A1, SLC4A10, SLC4A4, SLC6A1, SLC6A11, SLC6A13,
SLC6A17, SLC6A2, SLC6A3, SLC6A4, SLC6A5, SLC6A6, SLC6A7, SLC8A2, SLC9A5, SLC9A6, SLC9A7, SLC9A9, SLCO1C1, SLCO2B1, SLF1, SLIT1, SLIT2, SLIT3, SLITRK1, SLITRK2, SLITRK3, SLITRK5, SLITRK6, SMAD2, SMAD3,
SMAD4, SMAD5, SMAD7, SMG1, SMO, SNAI1, SNAI2, SNAP25, SNAP47, SNAP91, SNAPIN, SNCA, SNCAIP, SNCB, SNCG, SNPH, SNTG1, SNTG2, SOBP, SOCS2, SOCS3, SOD1, SOD2, SOHLH1, SORBS1,
SORCS1, SORCS2, SORCS3, SORL1, SORT1, SOS1, SOS2, SOWAHA, SOX1, SOX10, SOX11, SOX2, SOX8, SOX9, SP3, SP8, SPAG6, SPARCL1, SPATA13, SPEN, SPHKAP, SPIC, SPNS2, SPOCK1, SPOCK2,
SPOCK3, SPP1, SPPL2C, SPRED1, SPRY1, SPTAN1, SPTBN4, SQSTM1, SRC, SRCIN1, SRF, SRGAP3, SSH1, SSH2, SSH3, SST, SSTR3, SSTR4, SSTR5, ST8SIA3, STAT1, STAT3, STAT4, STAT5A, STAT5B,
STC1, STK11, STK32A, STK32B, STK32C, STK40, STMN1, STMN2, STMN3, STMN4, STOML3, STX1A, STX1B, STX3, STX6, STXBP1, STXBP5, STXBP5L, STXBP6, STYK1, STYXL1, SULT4A1, SUMF2, SUV39H1, SUV39H2,
SV2A, SV2B, SYBU, SYN1, SYN2, SYN3, SYNDIG1, SYNE1, SYNGAP1, SYNGR1, SYNJ1, SYNJ2, SYNJ2BP, SYNM, SYNPO, SYNPO2, SYNPR, SYP, SYT1, SYT11, SYT12, SYT13, SYT17, SYT2, SYT3,
SYT4, SYT5, SYT7, SYT9, TAB1, TAC1, TACR1, TAF7, TAF7L, TAFA1, TAFA4, TAFA5, TAGLN3, TAMALIN, TAS2R38, TBKBP1, TBR1, TCEAL2, TCEAL5, TCEAL6, TCEAL7, TCF7L2, TEK, TENM2, TENM3,
TFG, TFRC, TGFA, TGFB1, TGFB1I1, TGFB2, TGFB3, TGM2, TGM5, TH, THRA, THRB, THSD7A, THSD7B, THY1, TIAM1, TIAM2, TIE1, TIMP1, TLL1, TLR1, TLR10, TLR2, TLR3, TLR4,
TLR5, TLR6, TLR7, TLR8, TLR9, TLX3, TMCC2, TMEFF2, TMEM108, TMEM130, TMEM132C, TMEM132E, TMEM151A, TMEM151B, TMEM178A, TMEM179, TMEM235, TMEM278, TMEM59L, TMOD1, TMOD2, TMTC1, TMTC2, TNF, TNFRSF1A,
TNFRSF1B, TNK2, TNKS, TNR, TNS1, TP53, TP53RK, TPH1, TPH2, TPM3, TPPP, TRAF6, TRAF7, TRAP1, TRH, TRIB1, TRIB2, TRIB3, TRIL, TRIM2, TRIM23, TRIM29, TRIM5, TRIM67, TRIM9,
TRIO, TRNAU1AP, TRPA1, TRPC1, TRPC3, TRPC4, TRPC5, TRPC6, TRPM3, TRPM8, TRPV1, TRPV2, TRPV4, TSC1, TSC2, TSHB, TSN, TSPAN2, TSPAN7, TSSK1B, TSSK2, TSSK3, TSSK4, TSSK6, TTBK1,
TTC21B, TTC9B, TTR, TTYH1, TUB, TUBB2A, TUBB4A, TUBG2, TWIST1, TYR, TYRO3, UAP1, UAP1L1, UBB, UBE2A, UBE2B, UBE2C, UBE2D1, UBE2D2, UBE2D3, UBE2D4, UBE2E1, UBE2E2, UBE2E3, UBE2G1,
UBE2I, UBE2J1, UBE2K, UBE2L3, UBE2L6, UBE2N, UBE2O, UBE2QL1, UBE2R2, UBE2S, UBE2T, UBE2U, UBE2W, UBE2Z, UBE3A, UBE3B, UBL4A, UBQLN1, UCHL1, UCHL3, UCK1, UCK2, UCKL1, UCN, UCP1,
UGP2, ULK2, UNC13A, UNC5A, UNC5B, UNC5C, UNC5D, UNC79, UNC80, UNCX, UROD, USH1C, USH2A, USP2, USP32, USP8, USP9X, VAMP1, VAMP2, VAMP4, VANGL1, VANGL2, VAPA, VASP, VAT1L,
VAV1, VAV2, VAV3, VAX1, VCAM1, VCAN, VCP, VEGFA, VEGFB, VEGFC, VEGFD, VGF, VIP, VIPR2, VLDLR, VPREB1, VPS11, VPS35, VRK3, VSNL1, VSTM2A, VSTM2B, VSTM2L, VWA1, VWC2L,
VWF, WAS, WASF1, WASF3, WASL, WDFY2, WDR64, WEE1, WFIKKN2, WHRN, WIF1, WLS, WNT1, WNT10A, WNT10B, WNT11, WNT16, WNT2, WNT2B, WNT3, WNT3A, WNT4, WNT5A, WNT5B, WNT6,
WNT7A, WNT7B, WNT8A, WNT8B, WNT9A, WNT9B, WSCD2, WT1, XIAP, XRCC3, YLPM1, YWHAB, YWHAE, YWHAG, YWHAH, YWHAQ, YWHAZ, YY1, ZBTB18, ZCCHC12, ZDHHC8, ZEB1, ZEB2, ZFPM2, ZFYVE1,
ZFYVE19, ZIC1, ZIC2, ZIC4, ZMYM6, ZNF16, ZNF217, ZNF274, ZNF423, ZNF483, ZNF488, ZNF536, ZNF618, ZNF622

Kinase: NTRK2 (neurotrophic receptor tyrosine kinase 2)
